GO term: carbon catabolite activation of transcription
Species: Candida albicans SC5314
Database: Gene Ontology annotations
Description: A transcription regulation process in which the presence of one carbon source leads to an increase in the frequency, rate, or extent of transcription of specific genes involved in the metabolism of other carbon sources.
Identifier: GO:0045991
Synonyms: positive regulation of transcription by carbon catabolites
Parent terms: is a positive regulation of DNA-templated transcription; is a carbon catabolite regulation of transcription
Child terms with annotated genes: positive regulation of transcription by galactose (4); carbon catabolite activation of transcription from RNA polymerase II promoter (4)
Aspect: biological process
Evidence codes: IMP mutant phenotype

Genes annotated directly (2):
- GAL4 (galactose-responsive transcription factor): acts upstream of or within, IMP PMID:19816560
- TYE7 (regulatory transcription factor TYE7): acts upstream of or within, IMP PMID:19816560

Further genes annotated to more specific terms (4):
CGA1, REP1, RTG1, RTG3
